microRNA set: AAUCCUU
Species: Sus scrofa
Database: miEAA, miRBase Seed family mature

microRNAs (1):
- ssc-miR-500-5p
